# mitochondrial complex V (ATP synthase) deficiency nuclear type 2

Organism: Danio rerio
Source: Alliance of Genome Resources disease annotations
Evidence codes: IEA electronic annotation

A mitochondrial complex V (ATP synthase) deficiency that has material basis in mutation in the TMEM70 gene on chromosome 8q21.

Associated genes (1):
- tmem70 (transmembrane protein 70): implicated via orthology, IEA based on TMEM70 (Hsa)

Identifier: DOID:0060331
Synonyms: MC5DN2; mitochondrial complex V (ATP synthase) deficiency, TMEM70 type; neonatal mitochondrial encephalocardiomyopathy due to ATP synthase deficiency; nuclearly-encoded mitochondrial complex V (ATP synthase) deficiency 2
Parent terms: is a mitochondrial complex V (ATP synthase) deficiency; is a mitochondrial encephalomyopathy
